Organism: Mus musculus
Source: Gene Ontology annotations
Aspect: molecular function
Evidence codes: IBA biological aspect of ancestor; IEA electronic annotation

Genes annotated directly (1):
- Trmu (tRNA 5-methylaminomethyl-2-thiouridylate methyltransferase): enables, IEA; IBA

GO term: tRNA-5-taurinomethyluridine 2-sulfurtransferase activity
Catalysis of 5-taurinomethyluridine in tRNA + a [protein]-S-sulfanylcysteine + ATP + a reduced electron acceptor = a 5-taurinomethyl-2-thiouridine in tRNA + a [protein]-L-cysteine + AMP + an oxidized electron acceptor + diphosphate + H+.
Identifier: GO:0061708
Parent terms: is a sulfurtransferase activity; is a catalytic activity, acting on a tRNA
